# ZNF597 (zinc finger protein 597)

Organism: Homo sapiens
Source: ChEA3 tissue library, skin
Content: genes co-expressed with the factor in samples of this tissue

Co-expressed genes (300):
CTD-2014N11.3, RBMXL1, AC114760.1, KB-67B5.12, HMGN1P17, RP5-979D14.1, FTH1P26, BOLA3P4, RP11-338L22.3, RPS12P20, DUSP28, RP11-45J1.1, PGAM4, RP11-974F13.1, GNRH2, RP11-400K9.2, RPS23P3, FGF10, NMBR, CTD-2008P7.5, RP11-62J1.3, UBE2Q2, TSPAN13, GTF2IP14, MRPL15P1,
MAP4K5, NPTN, RLIG1, PREPL, RP11-569G9.7, ZNF679, RAB14, RAB6A, PPP1R2, IKZF5, ULK4P1, ZBTB6, GCA, SUDS3, AIMP1P1, GABARAPL2, YTHDC1, SIAH1, HIPK1, YTHDF1, PSMC1P12, PRRC1, CLDN8, CD9, ZFAND6,
ANGPTL5, RPSAP62, CH507-9B2.9, PHYHIPL, UBE4B, PANK1, FBXO3, RP11-340I6.5, NAP1L2, CCDC152, CLINT1, FAM120B, NPY1R, PCMTD1, UBXN2B, RP11-420C9.1, ID4, RAB1A, OTUD1, NDUFA5, PSMD5, RALA, TRA2A, CD1A, MAT2B,
RNF149, PPP4R3A, YTHDF2, GCH1, MIER3, ZNF273, CTD-2287O16.1, C2orf69, TRIT1, ARHGEF35, ZBTB18, BTC, RIOX2, UBE2E2, TMPRSS11GP, GJA1, TUSC1, XK, ZNF548, CD1E, CA13, RP11-35D5.4, CCL15-CCL14, POLR2M, MRFAP1L1,
SPAG16, VBP1, USP6, KIF21A, PDCD4, CNTD1, MKRN1, RP1-228H13.2, RMI1, ANKRD46, RAB40B, MEAF6, SMIM13, SRRM1, LSM14A, GATM, CLCN3, TIFA, PAQR3, KMT2E, GIPC2, SRSF2, LRRC1, REST, TMED2,
SLC22A5, P2RY1, SLC22A3, AC078899.3, TTC32, RERGL, PLEKHF2, CDC37L1, EEF1AKMT2, STK24, MTMR11, RP5-1119A7.11, PPM1B, CTD-2290C23.1, SMNDC1, ZC2HC1A, SLC35A3, PPP6C, C11orf71, TNFRSF13C, H3-3A, RPL30P1, AFTPH, ULK4P2, LDLRAD3,
ABRAXAS1, SH3BP2, SAP18P3, KLRF2, MTHFD2L, SGPP1, BCL11B, TFAP2C, PCDHB4, CLDND1, RWDD4, GLTP, COIL, NAB1, MTATP6P26, CPEB2, ABI1, CLEC2A, ATG14, MMD, CNOT6, AC025335.1, ZBTB43, BNIP3P10, OARD1,
AADACL2, HECA, MYB, INSYN2A, CLPX, PPP1R14C, CHPT1, HAL, SEH1L, SMIM14, PRSS16, CLDN16, PRKAA1, RAB3D, RP11-157D18.2, ZNF772, PDHA2, LAPTM4A, SETP2, VPS26A, FBXW7, CPEB3, H3-3B, AXIN2, SLC19A2,
ANKRD42, OR7E28P, FOXQ1, RPL23, REEP1, PCNAP3, FAM135A, GPBP1L1, C1orf210, NUDT4, RTN1, RABL2A, FAM153B, CLCN4, RUNDC3B, CUL4A, ENDOU, AC005251.3, MYLK4, AC002310.17, CDC42SE2, MRPS33P2, MTND5P26, KLF11, PEX11B,
GOLPH3, PCDHB14, SLC28A3, ZRANB2, ZNF677, GLCCI1, ANKRD62P1, OLFML1, MBIP, AP1AR, ACADL, GALNT1, P2RY14, ALG13, CDX4, TMEM132D, KLF5, NHLH2, PCYOX1L, SLC49A4, STYX, BPIFC, BRWD3, RP11-16E18.1, SMAP1,
EAF1, SS18L1, ETV3, EGLN1, GABPA, CTBS, RP11-325L12.5, RALYL, IL33, FAM204A, RGPD4, ZNF33BP1, MOB1B, SLC25A5P4, NEBL, TRAPPC6B, ZNF550, RP1-309K20.6, TMEM9B, CMPK1, TMEM161BP1, MPP7, TMEM168, RAB10, SHTN1,
CFAP418, OTUD7A, RP11-673D15.9, UNC5CL, GRIP1, PCF11, MBTD1, EIF4E, CEP83, NACA4P, TUFT1, PCDHB10, LEPR, RP11-553D4.2, SNX16, IMPACT, RP11-511I11.1, COQ2, GTF2A1, ZNF418, KDM2B, OR2A1, AC109829.1, RP11-452N17.1, MSL2
